BCOR (BCL6 corepressor) (part 1 of 2)
Homo sapiens, GTRD 20.06

Method: at least one ChIP-seq meta-cluster of the factor in the promoter, -1000 to +100 bp from the transcription start site

Bound genes (3465):
AAAS, AACS, AARS2, AATF, ABCA15P, ABCA17P, ABCA2, ABCA3, ABCA7, ABCA9-AS1, ABCB10, ABCB6, ABCB9, ABCC13, ABCC3, ABCG4, ABHD12, ABHD17A, ABHD3, ABI3, ABI3BP, ABLIM2, ABR, ABT1, ABTB1,
AC002480.4, AC002550.1, AC002551.1, AC004466.2, AC004466.3, AC005197.1, AC005256.1, AC005332.4, AC005379.1, AC005479.2, AC005520.5, AC005537.1, AC005546.1, AC005606.2, AC005618.1, AC005920.1, AC005944.1, AC006116.6, AC006372.2, AC006441.1, AC006483.2, AC007029.1, AC007216.2, AC007375.3, AC007566.1,
AC007834.1, AC008406.3, AC008655.1, AC008667.1, AC008667.3, AC008667.4, AC008687.2, AC008753.2, AC008760.2, AC009053.2, AC009133.3, AC009137.1, AC009961.1, AC010245.2, AC010327.5, AC010333.3, AC010551.2, AC010719.1, AC011472.3, AC011473.2, AC011481.1, AC011747.2, AC012073.1, AC012317.1, AC012339.1,
AC012507.3, AC012645.4, AC013564.1, AC013726.1, AC015795.1, AC016257.1, AC016405.1, AC016586.1, AC016907.2, AC017104.1, AC018521.7, AC018695.6, AC018731.1, AC018755.1, AC019080.5, AC020658.2, AC020658.3, AC020743.3, AC020913.2, AC022098.4, AC022146.2, AC022784.2, AC023034.1, AC024084.1, AC024610.2,
AC026469.1, AC026471.1, AC026785.3, AC027279.2, AC027644.3, AC027763.2, AC034102.6, AC040914.1, AC044849.1, AC069209.1, AC069307.1, AC074389.3, AC078929.1, AC079384.1, AC080013.4, AC080013.5, AC084864.1, AC087289.1, AC087623.2, AC090651.1, AC092171.4, AC092720.1, AC093281.1, AC097358.2, AC099329.1,
AC099681.2, AC100830.2, AC104564.4, AC104662.2, AC108134.2, AC108488.2, AC109495.1, AC110285.5, AC110285.6, AC111170.2, AC113331.1, AC114803.1, AC114956.1, AC116366.1, AC117383.1, AC118344.1, AC120024.1, AC123768.2, AC124067.4, AC130456.4, AC133919.1, AC134508.1, AC135012.2, AC137936.1, AC138466.1,
AC139149.1, AC140725.1, AC142472.1, AC144836.1, AC147067.2, AC239799.1, ACACB, ACAP1, ACAP3, ACCS, ACE3P, ACOT2, ACOT9, ACOX2, ACP4, ACSL6, ACSM1, ACSM4, ACTA2, ACTB, ACTG1, ACTL8, ACTN1, ACTN2, ACTN3,
ACTN4, ACTR3B, ACTR3C, ACVR1, ACVR2A, ACVR2B, ADAM10, ADAM15, ADAMTS14, ADAMTS7P1, ADAMTSL5, ADARB1, ADAT3, ADCY6, ADCY7, ADD2, ADGRA2, ADGRB2, ADGRD1, ADGRE1, ADGRG4, ADORA1, ADORA2A, ADRM1, ADSS1,
AF001548.2, AFAP1, AFF1, AFG2B, AGA, AGAP1, AGO1, AGRN, AHCTF1, AHCY, AHI1, AIFM1, AIFM3, AIRIM, AJ003147.1, AJ003147.2, AJUBA, AK8, AKAP19, AKNA, AKNAD1, AKR1C7P, AKR7A2, AKT1, AKT2,
AL021878.2, AL022157.1, AL022315.1, AL022323.2, AL031123.2, AL031651.2, AL033528.2, AL034374.1, AL049780.2, AL080251.1, AL109976.1, AL118522.1, AL121672.3, AL121885.1, AL133342.1, AL133520.1, AL135905.1, AL136141.1, AL137024.1, AL137802.2, AL157871.6, AL157888.1, AL157904.1, AL158151.4, AL158152.2,
AL158847.1, AL160396.1, AL160408.5, AL161785.2, AL161785.3, AL162231.2, AL353593.1, AL353622.2, AL354919.1, AL355102.3, AL355803.1, AL356309.2, AL357936.1, AL358472.3, AL358613.2, AL358790.1, AL359258.2, AL359962.1, AL360182.2, AL365181.3, AL391262.1, AL392086.1, AL449266.1, AL450267.1, AL512306.3,
AL512444.1, AL513320.1, AL589739.1, AL591926.5, AL627171.1, AL627230.4, AL663074.1, ALAD, ALDH18A1, ALDH1A1, ALDH1B1, ALDH3B1, ALDH3B2, ALDOA, ALKBH2, ALKBH7, ALOX5, ALPL, AMIGO2, AMMECR1, AMMECR1L, AMN, AMPD3, ANAPC15, ANAPC2,
ANAPC5, ANG, ANGEL1, ANGPTL4, ANGPTL6, ANK1, ANKRD13A, ANKRD13B, ANKRD13C, ANKRD19P, ANKRD24, ANKRD27, ANKRD36, ANKRD36B, ANKRD36C, ANKRD54, ANKRD62, ANKS6, ANO1, ANO10, ANPEP, ANXA2, ANXA3, ANXA5, AP000255.1,
AP000265.1, AP000879.2, AP000944.1, AP001025.1, AP001046.1, AP001107.3, AP001189.4, AP001189.5, AP001453.2, AP002815.1, AP003500.1, AP003774.1, AP1G2, AP1M1, AP1M2, AP2A1, AP3S1, APBA3, APC2, APH1A, APOBEC3B, APOBEC3D, APOO, APRT, AQP1,
AQP10, AQP8, ARAF, ARF1, ARF5, ARHGAP27, ARHGAP40, ARHGAP45, ARHGAP5, ARHGAP6, ARHGEF1, ARHGEF10L, ARHGEF15, ARHGEF16, ARHGEF19, ARHGEF2, ARID2, ARID3A, ARMC10, ARMH3, ARNT, ARPC4, ARPC4-TTLL3, ARRB2, ARSD-AS1,
ARX, ASAH1, ASAP3, ASB13, ASB2, ASB6, ASCC1, ASGR1, ASIC4, ASPHD2, ASS1, ASTILCS, ATAD3A, ATAD3C, ATE1, ATF3, ATF7IP, ATG101, ATG12, ATG14, ATG16L1, ATG16L2, ATG3, ATG4D, ATL2,
ATP13A2, ATP13A3, ATP5F1D, ATP5IF1, ATP5MC1, ATP6AP1, ATP6V0A1, ATP6V0A2, ATP6V0E1, ATP6V0E2, ATP6V1B2, ATP6V1E2, ATP8A2, ATP8B3, AUNIP, AXL, B3GAT3, B3GNT3, B3GNT8, B4GALT1-AS1, B4GALT3, B4GALT4-AS1, B4GALT7, B4GAT1, B4GAT1-DT,
B9D2, BAAT, BAHCC1, BAIAP2, BAIAP2L2, BAX, BAZ2A, BBC3, BBX, BCAN-AS2, BCAP29, BCAR1, BCCIP, BCDIN3D-AS1, BCL2L1, BCL2L13, BCL2L14, BCL3, BCL7B, BCL9L, BDH1, BEAN1, BEAN1-AS1, BECN1, BEGAIN,
BEST1, BFSP2, BICDL2, BIK, BLOC1S2, BLOC1S6, BMERB1, BMP7, BMP8B, BMS1P1, BORCS5, BPIFB5P, BRAF, BRAP, BRAT1, BRD4, BRD7, BRF1, BRPF1, BRWD1, BSDC1, BSG, BSND, BTBD1, BTBD2,
BTBD6, BTG1, BTG2, BTG2-DT, BTN2A1, BTN2A2, BTN3A2, BTRC, BUD31, BZW1, BZW1-AS1, C11orf21, C11orf24, C11orf68, C14orf93, C17orf58, C19orf25, C19orf84, C1orf167, C1orf167-AS1, C1orf216, C1orf35, C1orf53, C1orf54, C1QL4,
C1QTNF4, C1QTNF6, C1QTNF8, C1RL-AS1, C20orf144, C22orf23, C22orf46P, C2orf42, C3, C3orf18, C3orf80, C4orf36, C5AR1, C5AR2, C5orf34, C8G, C8orf76, CA11, CABLES2, CACNA1A, CACNA1H, CACNA1I, CACNA2D4, CACNB3, CACNG5,
CACTIN, CADM4, CALB2, CALHM5, CALM1, CALM3, CAMK1, CAMK2B, CAMK2N2, CAND2, CAPG, CAPN1, CAPN1-AS1, CAPN12, CAPN2, CAPNS1, CARD10, CARD14, CARHSP1, CARS2, CASP10, CASP3, CAST, CASTOR1, CASTOR3P,
CATIP-AS1, CATSPER1, CC2D1A, CCAR1, CCAR2, CCDC102A, CCDC112, CCDC116, CCDC117, CCDC12, CCDC120, CCDC126, CCDC137P1, CCDC144NL, CCDC171, CCDC187, CCDC194, CCDC22, CCDC24, CCDC43, CCDC61, CCDC71, CCDC78, CCDC8, CCDC83,
CCDC85C, CCL2, CCL24, CCL26, CCL5-AS1, CCM2L, CCN1, CCN5, CCNC, CCND1, CCND3, CCNG2, CCNP, CCNT1, CCNY, CCR10, CCR5, CCSER2, CCT2, CCT4, CCZ1, CCZ1B, CCZ1P1, CD19, CD200,
CD209, CD226, CD247, CD2BP2, CD79A, CD79B, CD83, CDA, CDAN1, CDC14A, CDC20, CDC25B, CDC34, CDC42BPG, CDC42EP4, CDC45, CDC6, CDCA2, CDH23, CDH24, CDK12, CDK5RAP1, CDK5RAP2, CDK6, CDK9,
CDKL3, CEACAM16-AS1, CEACAM19, CEACAM7, CELF1, CELF5, CEMIP, CEMIP2, CENATAC, CENPBD1P, CEP164, CEP78, CERCAM, CEROX1, CERS4, CERT1, CES2, CFAP107, CFAP119, CFAP157, CFAP36, CFAP418, CFAP46, CFAP73, CFAP96,
CFLAR-AS1, CGB1, CHCHD10, CHCHD2, CHGA, CHIT1, CHM, CHMP6, CHRD, CHRNA2, CHRNA3, CHRNA5, CHST12, CHST2, CHTF18, CHTOP, CHUK, CHURC1, CHURC1-FNTB, CIB2, CIB3, CIBAR2, CIC, CIITA, CIMIP2B,
CIMIP5, CIRBP, CIROZ, CITED1, CKB, CLBA1, CLCC1, CLCN2, CLCNKB, CLDN7, CLEC16A, CLEC4OP, CLIP1, CLIP2, CLIP3, CLK3, CLLU1-AS1, CLMB, CLN6, CLP1, CLPB, CLPSL2, CLPTM1, CLSTN1, CLTCL1,
CLU, CMBL, CNEP1R1, CNGB1, CNKSR1, CNN1, CNOT6, CNP, CNST, CNTD1, CNTNAP1, COA4, COASY, COG8, COL16A1, COL18A1, COL23A1, COL27A1, COL4A2, COL6A1, COL9A2, COLEC11, COLGALT1, COMMD5P1, COMMD7,
COMP, COMT, COPG1, COPZ1, COQ3, CORO1A, CORO6, COX11, COX19, COX6CP7, COX7A2L, COXFA4, CPA5, CPEB4, CPNE2, CPNE5, CPNE7, CPNE9, CPSF1, CPSF4, CPT1A, CPT1C, CPXM1, CR559946.1, CRACR2B,
CRADD, CRAMP1, CRB2, CRB3, CREB3L4, CRK, CRLF3, CROCC, CRTC1, CRYBA2, CRYBB1, CRYZL1, CS, CSDC2, CSF3R, CSH1, CSK, CSRNP1, CST6, CT45A10, CTAGE1, CTBP2, CTDSP1, CTDSP2, CTDSPL2,
CTH, CTNNB1, CTNNBIP1, CTNNBIP1-AS1, CTRC, CTSA, CTSB, CTSD, CTTN, CTTNBP2, CUTC, CWC15, CWC27, CYB561A3, CYB5B, CYB5D2, CYB5R3, CYFIP2, CYGB, CYLD, CYLD-AS1, CYP1A1, CYP2AB1P, CYP2W1, CYP51A1-AS1,
CYRIB, CYTH3, CYTH4, CZIB, CZIB-DT, DAAM1, DACT3-AS1, DAO, DBF4B, DCAF4L2, DCAF5, DCAF8, DCP1A, DCPH1, DCXR, DCXR-DT, DDA1, DDB1, DDX10, DDX17, DDX54, DECR2, DEF6, DEF8, DENND2C,
DENND3, DENND3-AS1, DENND5B, DENND6A, DEPDC5, DESI2, DET1, DGAT2, DGKA, DGKD, DGKE, DGKG, DGKZ, DHDH, DHH-AS1, DHODH, DHPS, DHRS12, DHRS3, DHX15, DHX33, DIS3L, DKFZP434A062, DLGAP4, DMKN,
DMPK, DMTN, DNAAF4, DNAAF4-CCPG1, DNAAF5, DNAI4, DNAI7, DNAJB1, DNAJB12, DNAJB2, DNAJB5, DNAJB6, DNAJC11, DNAJC17, DNAJC25, DNAJC25-GNG10, DNAJC30, DNAJC6, DNASE1L1, DNHD1, DNM1, DNM2, DNMBP, DNMT1, DNMT3A,
DNMT3B, DNPH1, DOC2A, DOCK11, DOCK6, DOCK7, DOCK7-DT, DOCK8, DOHH, DOK4, DOK7, DOLPP1, DOT1L, DPF1, DPM2, DPP3, DPP8, DPP9, DRAP1, DSCR4, DSCR8, DSE, DTX1, DTX4, DUSP14,
DUSP7, DUSP9, DYM, DYNLL1, DYNLT2, DYNLT2B, DYRK1A, DYRK4, DYSF, E2F5, EARS2, ECE1, ECHDC2, ECSIT, EEF1A2, EEF1AKMT1, EEFSEC, EEIG2, EFCAB13, EFCAB7, EFHB, EFNB3, EFR3B, EGFL7, EGLN3,
EGR2, EGR4, EHBP1L1, EHD1, EHD2, EHMT1, EI24, EIF1AX, EIF2B2, EIF2D, EIF3E, EIF3L, EIF4A2, EIF4E3, EIF4G1, ELAC2, ELAVL1, ELF1, ELFN1, ELFN2, ELK4, ELL, ELL2, ELL3, ELN-AS1,
ELOVL1, ELOVL5, ELOVL6, ELP6, EMC3, EMC9, EMID1, EMILIN1, EML2, EML3, EMP2, EMP3, ENKUR, ENOX2, ENSG00000004866, ENSG00000100101, ENSG00000120709, ENSG00000130703, ENSG00000139323, ENSG00000141858, ENSG00000148362, ENSG00000152926, ENSG00000156273, ENSG00000158169, ENSG00000158482,
ENSG00000159712, ENSG00000169093, ENSG00000171570, ENSG00000177337, ENSG00000180385, ENSG00000188460, ENSG00000196205, ENSG00000196295, ENSG00000196605, ENSG00000198948, ENSG00000204055, ENSG00000204872, ENSG00000205464, ENSG00000205534, ENSG00000205622, ENSG00000213046, ENSG00000213778, ENSG00000213904, ENSG00000215381, ENSG00000219274, ENSG00000222448, ENSG00000223398, ENSG00000223403, ENSG00000223503, ENSG00000223734,
ENSG00000223782, ENSG00000223804, ENSG00000223910, ENSG00000224032, ENSG00000224321, ENSG00000224366, ENSG00000224460, ENSG00000224476, ENSG00000224993, ENSG00000225407, ENSG00000225413, ENSG00000225511, ENSG00000225675, ENSG00000225690, ENSG00000225760, ENSG00000225880, ENSG00000225969, ENSG00000226212, ENSG00000226355, ENSG00000226435, ENSG00000226510, ENSG00000226570, ENSG00000226818, ENSG00000226986, ENSG00000227036,
ENSG00000227482, ENSG00000227773, ENSG00000227776, ENSG00000227799, ENSG00000227838, ENSG00000227959, ENSG00000228044, ENSG00000228141, ENSG00000228404, ENSG00000229334, ENSG00000229407, ENSG00000229498, ENSG00000229511, ENSG00000229582, ENSG00000230079, ENSG00000230124, ENSG00000230138, ENSG00000230182, ENSG00000230212, ENSG00000230216, ENSG00000230485, ENSG00000230641, ENSG00000230953, ENSG00000231513, ENSG00000231703,
ENSG00000231770, ENSG00000231856, ENSG00000232063, ENSG00000232298, ENSG00000232354, ENSG00000233058, ENSG00000233806, ENSG00000233937, ENSG00000233975, ENSG00000235685, ENSG00000235937, ENSG00000235944, ENSG00000236146, ENSG00000236216, ENSG00000237004, ENSG00000237276, ENSG00000237419, ENSG00000237585, ENSG00000237746, ENSG00000237945, ENSG00000239203, ENSG00000239995, ENSG00000240050, ENSG00000241990, ENSG00000242683,
ENSG00000243705, ENSG00000244300, ENSG00000244627, ENSG00000245904, ENSG00000246095, ENSG00000248531, ENSG00000249406, ENSG00000250159, ENSG00000250656, ENSG00000250771, ENSG00000251108, ENSG00000252852, ENSG00000253204, ENSG00000253320, ENSG00000253480, ENSG00000253852, ENSG00000254441, ENSG00000254536, ENSG00000254732, ENSG00000254762, ENSG00000254979, ENSG00000255144, ENSG00000255292, ENSG00000255471, ENSG00000255508,
ENSG00000255568, ENSG00000255734, ENSG00000255965, ENSG00000256262, ENSG00000256681, ENSG00000256950, ENSG00000257359, ENSG00000257512, ENSG00000257545, ENSG00000257611, ENSG00000257800, ENSG00000257954, ENSG00000258285, ENSG00000258301, ENSG00000258325, ENSG00000258457, ENSG00000258665, ENSG00000258813, ENSG00000259098, ENSG00000259132, ENSG00000259637, ENSG00000259943, ENSG00000260007, ENSG00000260018, ENSG00000260081,
ENSG00000260170, ENSG00000260493, ENSG00000260565, ENSG00000260729, ENSG00000260764, ENSG00000261431, ENSG00000261514, ENSG00000261588, ENSG00000261606, ENSG00000262633, ENSG00000263293, ENSG00000264138, ENSG00000264187, ENSG00000264300, ENSG00000265888, ENSG00000266575, ENSG00000267059, ENSG00000267082, ENSG00000267140, ENSG00000267174, ENSG00000267185, ENSG00000267261, ENSG00000267299, ENSG00000267317, ENSG00000267335,
ENSG00000267416, ENSG00000267484, ENSG00000267517, ENSG00000267519, ENSG00000267582, ENSG00000267676, ENSG00000267741, ENSG00000267764, ENSG00000268061, ENSG00000268173, ENSG00000268784, ENSG00000268870, ENSG00000269026, ENSG00000269145, ENSG00000269388, ENSG00000269546, ENSG00000269565, ENSG00000269749, ENSG00000269859, ENSG00000270344, ENSG00000270607, ENSG00000270892, ENSG00000270982, ENSG00000271560, ENSG00000271616,
ENSG00000271784, ENSG00000271959, ENSG00000272162, ENSG00000272277, ENSG00000272459, ENSG00000272524, ENSG00000272617, ENSG00000272741, ENSG00000272921, ENSG00000273062, ENSG00000273106, ENSG00000273257, ENSG00000273432, ENSG00000273654, ENSG00000273677, ENSG00000274086, ENSG00000274265, ENSG00000274430, ENSG00000274446, ENSG00000274691, ENSG00000275419, ENSG00000275693, ENSG00000275834, ENSG00000276304, ENSG00000276388,
ENSG00000276784, ENSG00000277941, ENSG00000278050, ENSG00000278144, ENSG00000278822, ENSG00000278865, ENSG00000278954, ENSG00000279010, ENSG00000279063, ENSG00000279135, ENSG00000279137, ENSG00000279161, ENSG00000279246, ENSG00000279300, ENSG00000279353, ENSG00000279368, ENSG00000279581, ENSG00000279708, ENSG00000279713, ENSG00000279734, ENSG00000279744, ENSG00000279794, ENSG00000279861, ENSG00000279886, ENSG00000279929,
ENSG00000279931, ENSG00000280028, ENSG00000280078, ENSG00000280110, ENSG00000280129, ENSG00000280153, ENSG00000280186, ENSG00000280233, ENSG00000280239, ENSG00000280266, ENSG00000280340, ENSG00000280351, ENSG00000280354, ENSG00000280426, ENSG00000280444, ENSG00000280603, ENSG00000281501, ENSG00000281676, ENSG00000281938, ENSG00000283142, ENSG00000283147, ENSG00000283189, ENSG00000283229, ENSG00000283299, ENSG00000283332,
ENY2, EP300, EP300-AS1, EP400, EP400P1, EPAS1, EPB42, EPHB4, EPHB6, EPHX1, EPHX3, EPS15, EPS8, EPS8L1, ERAP1, ERCC1, ERCC2, ERGIC1, ERMARD, ERV3-1, ERVE-5, ESAM, ESF1, ETFA, ETFB,
ETFRF1, ETS2, ETV2, EVA1B, EVI2B, EVI5L, EXOC5, EXOSC3, EXOSC7, EXTL1, EXTL3, EZR-AS1, F11R, F12, F2, F5, F8, FAAP20, FABP5P5, FADS2, FAH, FAHD1, FAM110A, FAM13A, FAM13B,
FAM168B, FAM174B, FAM174C, FAM178B, FAM184A, FAM193B, FAM199X, FAM220A, FAM234A, FAM27B, FAM81B, FANCA, FBLN2, FBLN7, FBN3, FBRSL1, FBXL8, FBXO17, FBXO2, FBXO31, FBXO33, FBXO34, FBXO34-AS1, FBXO36, FBXO44,
FBXW5, FBXW8, FCER2, FCHO1, FDPS, FDX1, FDXR, FER, FER1L4, FERMT3, FEV, FGD3, FGD4, FGF17, FGF22, FGFR2, FGFRL1, FHAD1, FHIP2B, FIBCD1, FKBP1B, FKBPL, FKRP, FLCN, FLII,
FLJ13224, FLJ33534, FLNA, FLNB, FLNC, FMC1, FMNL3, FMR1, FNBP1, FNDC4, FOSB, FOSL2, FOXA1, FOXA3, FOXH1, FOXJ3, FOXK2, FOXO3, FOXP4, FOXP4-AS1, FPR1, FPR2, FRMD8, FRRS1, FSD1,
FSIP1, FSTL3, FTCD, FTX, FUS, FUT1, FUT3, FUZ, FXN, FXYD5, FZD2, FZD4, FZD4-DT, FZD9, GABARAP, GABPB2, GADD45B, GADD45GIP1, GAL3ST1, GAL3ST4, GALNT10, GALNT11, GALNT4, GALNTL5, GAMT,
GAPVD1, GARNL3, GAS2L1P2, GAS2L2, GAS6, GATA1, GATA2, GBA1, GCDH, GCGR, GCKR, GDF11, GDF15, GDPD5, GEMIN6, GEMIN7, GET1, GFI1B, GFPT2, GGH, GGT1, GGT7, GH2, GHDC, GINS2,
GINS3, GIPC1, GIT1, GK5, GLB1L3, GLIPR2, GLIS2, GLUD1P2, GM2A, GMFB, GMFG, GNA13, GNA15-DT, GNAI2, GNAS, GNGT2, GORASP1, GOSR2, GP6, GP9, GPCPD1, GPHRB, GPR101, GPR108, GPR161,
GPR17, GPR179, GPR4, GPR68, GPRIN1, GPS2, GPX4, GRAMD1A, GRAP2, GRASLND, GREB1, GRHL3, GRIP2, GRIPAP1, GRK6, GRSF1, GSDME, GSE1, GSN, GSTZ1, GTF2A1-AS1, GTF2E1, GTF2H2C, GTF2H4, GTF2I,
GTF2IP22, GTF2IRD1, GTF2IRD2P1, GTF3A, GTF3C1, GTF3C6, GTPBP3, GUK1, GUSB, GVQW3, GXYLT2, GYPB, GYPE, GZF1, H2AZ2-DT, H3-3B, H3C9P, H4C1, H6PD, HACL2, HAGH, HAGHL, HAS1, HAUS7, HBP1,
HBQ1, HDAC1, HDAC11, HDAC6, HDDC2, HDGF, HEATR6, HECTD4, HELLS, HEMGN, HEMK1, HERC1, HERC2, HES4, HEXA, HEXA-AS1, HEXIM1, HEY1, HGFAC, HHIP, HID1, HIF3A, HINT2, HIST1H3B, HJV,
HK2, HKDC1, HLA-DPB1, HLA-E, HLTF-AS1, HMBS, HMCN2, HMG20A, HMG20B, HMGA1, HMGB1P43, HMGN1, HMGN1P32, HMGXB4, HMX2, HMX3, HNF1A-AS1, HNF4A, HNF4A-AS1, HNRNPF, HNRNPMP2, HOMER1, HOMER2, HOXB7, HOXD3
